Organism: Drosophila melanogaster
Source: FlyEnrichr library GO Biological Process 2018
Set type: genes annotated to a Gene Ontology biological process

Genes (10):
CycE, dap, Diap1, Dref, Ehbp1, IKKepsilon, l(2)gd1, numb, scra, spdo

Gene list: sensory organ precursor cell division (GO:0045035)
